Organism: Homo sapiens
Source: Probes & Drugs

Targets (5):
- OPRD1 (opioid receptor delta 1): biochemical pActivity 6.85
- OPRK1 (opioid receptor kappa 1): biochemical pActivity 6.85
- OPRM1 (opioid receptor mu 1): inhibitor; biochemical pActivity 6.53; cellular pActivity 7.55
- SLCO1C1 (solute carrier organic anion transporter family member 1C1): inhibitor
- TSPO (translocator protein): biochemical pActivity 5.79

Compound: DPDPE
